hsa-miR-1909
Homo sapiens, Harmonizome dataset TargetScan Predicted Nonconserved microRNA Targets

microRNA 1909. microRNAs (miRNAs) are short (20-24 nt) non-coding RNAs that are involved in post-transcriptional regulation of gene expression in multicellular organisms by affecting both the stability and translation of mRNAs. miRNAs are transcribed by RNA polymerase II as part of capped and polyadenylated primary transcripts (pri-miRNAs) that can be either protein-coding or non-coding. The primary transcript is cleaved by the Drosha ribonuclease III enzyme to produce an approximately 70-nt stem-loop precursor miRNA (pre-miRNA), which is further cleaved by the cytoplasmic Dicer ribonuclease to generate the mature miRNA and antisense miRNA star (miRNA*) products. The mature miRNA is incorporated into a RNA-induced silencing complex (RISC), which recognizes target mRNAs through imperfect base pairing with the miRNA and most commonly results in translational inhibition or destabilization of the target mRNA. The RefSeq represents the predicted microRNA stem-loop. [provided by RefSeq, Sep 2009] (NCBI Entrez Gene Database, 100302210)

Link: http://www.targetscan.org/cgi-bin/targetscan/vert_70/targetscan.cgi?mirg=hsa-miR-1909
Set type: microRNA
Association: target gene-microRNA associations predicted using nonconserved miRNA seed sequences
Measurement: association by computational motif search

Genes (725):
SLX9, UPP2, DMRTC1B, SLC7A3, EIF1AD, DLC1, EID2, PLIN3, COPA, RCBTB2, KRTAP3-3, PRAMEF12, PLCD3, PLEK, ATP12A, SNRPN, SIGLEC12, ZNF620, NIPAL2, IP6K2, LYRM1, FGF1, NTNG2, ELF4, COL6A6,
APEX2, PRAMEF8, SLC35F1, EFHC2, FKBP1A, ELOVL2, REEP4, WDR4, ACTMAP, COLGALT2, GRIP2, SNURF, GARIN6, FBXW7, DMRTC1, RTL8C, SLC3A2, ORMDL3, NIBAN3, HM13, APCDD1L, ITPKB, MTRF1L, PDZD4, HNF4G,
SLC4A2, IL33R, PLET1, DOT1L, LDHD, CBARP, CCDC69, NSFL1C, ARFGAP2, ENDOV, LAMC3, MAP4K2, ATP6V0A4, EMILIN3, TRAPPC9, CHI3L1, EYA4, C8A, VAMP5, LARS2, CORO7, MYH14, RILPL1, GOLT1A, CLVS1,
SMG7, FHOD3, CMTR1, FAM131C, KIF20B, TNS4, ZMYM6, CAPG, VASP, OR2H1, CPN2, TRIM39, ARHGAP45, POTEM, DOCK1, CPED1, PEX5, ACKR3, DDX19A, IL1RN, DDX19B, KCNC1, LHFPL5, BBS1, GPR62,
TRIM47, KATNIP, WWC1, KRT79, DAPK3, FHL3, CACNA1E, CDHR1, JAK3, VAMP1, ITIH4, ZNF548, NPDC1, SERINC5, CD300C, SH2D4A, LCN1, REN, LRRC20, NLRP1, CHCHD5, RAB7A, SETD1B, CD40, OVOL1,
PTPN9, TXNRD2, NSUN7, GPSM1, TSPAN9, NIPSNAP1, KCNQ1, FZD4, TNFRSF10D, RNF224, AKAP17A, EPHA2, UBALD1, DUSP23, SIK3, BAIAP3, ZHX1-C8orf76, VWA3B, TESMIN, BICDL1, TMEM132D, MSLN, LYRM4, SMOC2, ZNF746,
C1QTNF7, SLC39A13, IMPDH1, GRM2, TMEM8B, NDOR1, ABCD1, POFUT1, DBH, TSNARE1, CLK2, LINC02902, GAREM2, HEPN1, VPS9D1, CTSO, C2CD4C, PNPO, GABBR1, IGLON5, MASP1, RSPO4, EGFR, CDH5, GPHN,
DNAL4, STK25, P2RY1, TAOK2, SNX21, BCL2L11, COG6, CTSA, LFNG, YPEL3, MARCKSL1, OTOS, ACER2, ATF3, SIDT1, MRPS18B, CANT1, FBXW8, ITGAL, CLRN1, ZNF716, ATG9A, TCL1B, OTUD5, UCN2,
SPINDOC, ALPI, YWHAH-AS1, CRYAA, HSPB6, TRPM2, METAP1, PIRT, RPS10-NUDT3, ZNF585A, STMN3, FAAH, SCN4A, MDFI, NUDT3, MFAP3L, RFTN1, GPIHBP1, UBTF, CACNG1, WWTR1, TREML4, ATAD3A, TOR2A, C1orf226,
WNT11, PYDC1, WNT5B, EIF2B1, SOX7, SNX10, PDE8A, MUC1, PDLIM2, TUSC2, TH, HPCA, ARNT2, PRKCSH, GPAM, VAV2, CHRNA4, CHCHD6, RBM20, CSAD, ERVV-1, SCLY, AMMECR1L, CHST15, PITPNB,
FZD9, OTUB1, CREB3L2, LYPD2, CDH15, EFCC1, CD99L2, SPTBN5, TLE5, CD37, AP2A2, CHMP6, TMEM222, VPS4A, CAMSAP1, FAM171A1, MMP15, STAM, PGGHG, PAK4, TRIB3, FXYD6, C21orf58, SCD5, MYO9B,
SIN3A, SGSM1, TMEM132E, IFITM10, UNC119, NOG, VRTN, CCDC174, LRTM2, ADAMTSL2, MXD3, RIN3, SLC25A42, HRH3, ACTR1B, ANKRD24, TRAK1, FBLN1, MINK1, PMM2, MRPS12, ARHGAP9, DCANP1, FLT4, PACS1,
TGFBR2, EML3, RARA, POLR2L, DTNB, NKD1, TRIM46, AHDC1, PYCR3, AVP, TPCN2, ITGA3, REXO1, COX6B2, USP19, SLC6A3, COL6A2, MSI1, ELL, DPPA4, ZNF701, ARHGEF2, PMEPA1, PNPLA7, COMMD2,
SLC66A2, PDGFB, RAB3D, FOSB, TSPAN7, NEBL, SLC24A4, RPP14, OTOF, AMIGO3, AGPAT2, SLC7A2, KCNJ15, CYFIP1, IGF1, LY6E, LIMK1, RASL10B, IFNA1, HLA-DOA, DEDD, SCAMP4, ADAM19, PPP1R13B, PHKG2,
SIGLEC1, LOC100130705, SMIM21, ASH1L, EEFSEC, TBX15, CRHR1, AKT2, TMEM63C, ZDHHC8, DAB2IP, TYSND1, MGAT5B, PLCG1, LRSAM1, ARC, PLEKHA6, POU2F2, PC, IL4R, GNG7, C3orf70, CAVIN2, SMC5, TRIP13,
HIGD2A, KCTD16, MEOX1, SLC12A7, TSPAN14, RUNX3, NHLRC4, FXYD7, CARMIL1, VPS37C, MAP2K7, LSM11, LAMA4, NKX2-2, ABLIM2, CYBB, PLEKHO2, LAMA5, PRND, MAP6D1, LINC02874, FRMD1, LDB3, TMEM18, BEX1,
DNAJC8, SCRT2, NCDN, CCNT2, FAM32A, CEP170B, PIP5K1C, CYP4F22, PNMA5, MOB3B, SNX33, EDC3, IFIT3, DDI1, LMAN2, CRTC1, CSF3, ANO7, MS4A7, RGMA, INO80, TMEM119, SLC1A4, L3MBTL2, AKAP10,
SYNJ2BP, TIGD5, SKI, ADCY9, C5orf47, POLR3GL, LINC02908, NDUFA1, TSPAN33, MON2, HTR4, KANSL1, PRRX2, UBOX5, FBXL18, CEBPG, TNFAIP3, MGRN1, DRG2, RNASEL, FAM53B, TECPR2, SPNS2, GSDME, SCUBE2,
CXCR2, MAP2K3, GAGE1, COX16, SYNJ2BP-COX16, GLG1, ENTPD7, PEDS1, SOX8, IL22, ALDH5A1, ERV3-1, LIMD2, A1CF, ZNF736, FADD, CRBN, MAPK4, FOXRED2, MPL, TRUB2, WNK4, PPTC7, TRAPPC1, ABHD12,
KMT5A, LINC02872, CENPP, AMZ1, ASPH, NAGS, ADIPOQ, CALB2, OPA3, FASN, HAPLN4, CRHR2, LTV1, FAAP100, TRPC5, PACSIN1, DSG3, CARM1, C15orf32, FLCN, ESR1, PTPRT, PDE1B, EIF2B5, ZNF445,
PTCD3, BAIAP2, MRPL49, SLC12A5, PRR12, CSKMT, DGKE, ZFP41, GDPD4, TPTE2, DCP2, CBL, IGBP1, NEK8, TMC1, RBM42, TAF1C, LY9, MAT1A, CRYZL1, CCL22, CENPB, LRIG1, PPP2R5D, SLC31A1,
KLF3, ZNF41, ABL2, PRICKLE4, ADGRA1, ITPKC, ETNK2, MEF2D, PCYT2, PLXDC1, KCNIP1, GLIS2, SLC2A4, SLC17A4, ZBTB3, KCNIP3, SARM1, BEX2, QNG1, PHF21A, PLEKHB1, CCDC33, LPIN2, LEP, ADGRF1,
USB1, DDAH1, PGAP6, PURA, CLASP1, GOLGA7B, CYBRD1, NCLN, TMEM167B, C19orf12, KCTD15, MRTFA, SIRT5, MS4A10, RFWD3, SPTBN4, COG4, SULF2, HPS1, TOMM34, SIGLEC8, RAB3A, SLC6A12, JAKMIP2, TIGD6,
MEX3A, CTRB2, ORC5, TPSAB1, CIMIP1, ARHGDIB, CBY2, SLC26A4, KRT25, CUBN, SYS1, PIGA, ZFYVE9, APOL4, SLC44A2, MAGEA8, ABCC8, FZD2, C6orf15, FFAR2, RPP25, PSMD5, YKT6, ANKRD66, HSP90AA1,
LINC01565, TNFRSF10B, ARFGAP1, STMN2, KLF13, LANCL2, PATZ1, ZNF783, BTBD7, MAPK8IP2, CD86, TRPM5, LOC100533997, MT3, CELSR3, CDCP1, KIR2DL4, METTL4, PATE3, INTS14, SEC62, ZKSCAN2, CPTP, SIGMAR1, MGA,
MELTF, APOL2, APOL1, SNU13, ADAP2, MAGEA5P, KBTBD3, FYRD1, LINC02914, PER3, GOLPH3L, ZC4H2, SSR2, BMP8A, B3GNT3, TLE2, VIP, UQCC6, FER1L6, RAP1GAP, SLC39A7, ZNF81, MAGEA1, PTCD1, CD4,
DNAAF4, ENPP6, PPFIA1, ATP9B, FAM216B, SBNO2, PCTP, TMEM204, SCIMP, KIR2DL5B, ADAMTS16, MAPDA, ARNT, ATP5MF-PTCD1, SH3BGRL3, SLC9A5, PANX2, PYGO2, ATAD3C, EEF1AKMT3, SLC9A8, KIR2DL5A, IER3, EHD3, CLMB,
APOL3, ACVRL1, ELFN2, PEAR1, SLC16A2, LCORL, LRRFIP1, ARHGEF38, TNFAIP1, WNK1, CCBE1, ERCC1, HECTD3, FXN, TMEM63B, USP31, LZTR1, STC1, OTOP2, ADGRD1, ZNF562, POLR2F, CKMT1B, SIN3B, KIR3DL3,
TP53, DZIP1, PHLDB1, PRSS12, RND2, CKMT1A, NRG4, KRT16, KCNK15, PTPRU, MOV10, PLEKHM2, MYPN, PPP2R2A, RUFY3, ENPP7, SUPT4H1, ABCB9, TCTA, KIR3DS1, PIGZ, PLPPR4, PIPOX, ETV5, FLJ22184
